Organism: Rattus norvegicus
Source: Gene Ontology annotations
Aspect: biological process
Evidence codes: ISO sequence orthology

Genes annotated directly (3):
- Tshz3 (teashirt zinc finger homeobox 3): involved in, ISO
- Sox9 (SRY-box transcription factor 9): acts upstream of or within, ISO
- Six1 (SIX homeobox 1): acts upstream of or within, ISO

GO term: ureter smooth muscle cell differentiation
The process in which a relatively unspecialized cell acquires specialized features of a smooth muscle cell in the ureter.
Identifier: GO:0072193
Parent terms: is a smooth muscle cell differentiation; part of ureter smooth muscle development
